Relations of Homo sapiens TTC36 in curated interaction databases, through Pathway Commons

TTC36 interacts with HPD (BioGRID) [PMID 31537781]; UBC (BioGRID) [PMID 23314748].